Disease: hereditary spherocytosis type 2
Species: Mus musculus
Database: Alliance of Genome Resources disease annotations
Description: A hereditary spherocytosis that has material basis in an autosomal dominant mutation of the SPTB gene on chromosome 14q23.3.
Identifier: DOID:0110917
Synonyms: HS2; SPH2; Spherocytosis, Type 2
Parent terms: is a autosomal dominant disease; is a hereditary spherocytosis
Evidence codes: IEA electronic annotation

Associated genes (1):
- Sptb (spectrin beta, erythrocytic): implicated via orthology, IEA based on SPTB (Hsa)
